Organism: Bos taurus
Source: Gene Ontology annotations
Aspect: biological process
Evidence codes: IEA electronic annotation; ISS sequence or structural similarity

Genes annotated directly (3):
- SLC7A14 (solute carrier family 7 member 14): involved in, ISS
- SLC32A1 (solute carrier family 32 member 1): involved in, IEA
- SLC6A1 (solute carrier family 6 member 1): involved in, IEA

GO term: gamma-aminobutyric acid import
The directed movement of gamma-aminobutyric acid (GABA, 4-aminobutyrate) into a cell or organelle.
Identifier: GO:0051939
Synonyms: 4-aminobutyrate import; GABA import; gamma-aminobutyrate import; gamma-aminobutyric acid uptake
Parent terms: is a acidic amino acid transport; is a gamma-aminobutyric acid transport
